GO Molecular Function 2026
Organism: Homo sapiens
Source: Enrichr
Each entry lists genes annotated to a Gene Ontology molecular function.

Telomerase Activity (GO:0003720): DKC1, PTGES3, TEP1, TERF1, TERF2, TERT
Laminin-1 Binding (GO:0043237): DAG1, LACRT, PXDN, SHH, SLIT2
Signal Recognition Particle Binding (GO:0005047): DERL1, DERL2, DERL3, RHBDD2, SRP68, SRP72, SRP9, SRPRA
Disaccharide Binding (GO:0048030): LGALS1, LGALS12, LGALS16, LGALS3, LGALS9
3-Chloroallyl Aldehyde Dehydrogenase Activity (GO:0004028): ALDH1A2, ALDH3A1, ALDH3A2, ALDH3B1, ALDH3B2
Lipase Binding (GO:0035473): ANGPTL3, ANGPTL4, APOA5, APOB, APOH, FAF2, GPIHBP1, LRPAP1
RNA Polymerase II C-terminal Domain Binding (GO:0099122): BRD4, HNRNPU, LEO1, PCIF1, SCAF1, SCAF4, SCAF8
Lactate Transmembrane Transporter Activity (GO:0015129): SLC16A1, SLC16A3, SLC16A7, SLC16A8, SLC5A12
Phosphatidylcholine-sterol O-acyltransferase Activator Activity (GO:0060228): APOA1, APOA2, APOA4, APOA5, APOC1, APOE
CoA Carboxylase Activity (GO:0016421): ACACA, ACACB, MCCC1, MCCC2, PCCA, PCCB
Uridine Transmembrane Transporter Activity (GO:0015213): SLC28A1, SLC28A2, SLC28A3, SLC29A1, SLC29A2, SLC29A3
MAP Kinase Kinase Kinase Kinase Activity (GO:0008349): MAP3K7, MAP4K1, MAP4K2, MAP4K3, MAP4K4, MAP4K5
MAP Kinase Tyrosine Phosphatase Activity (GO:0033550): DUSP10, DUSP16, DUSP6, DUSP7, DUSP8, DUSP9
MAP Kinase Tyrosine/Serine/Threonine Phosphatase Activity (GO:0017017): DUSP1, DUSP10, DUSP16, DUSP6, DUSP7, DUSP8, DUSP9
MHC Class I Protein Complex Binding (GO:0023024): CD8A, KLRC1, KLRC2, KLRD1, TAPBP, TAPBPL
MHC Class II Protein Binding (GO:0042289): CD4, CD74, CD81, COL2A1, FCRL6, LAG3
MHC Class Ib Protein Binding (GO:0023029): CYRIB, KIR2DS4, KIR3DL2, KLRD1, LILRB1, LILRB2, TAP1, TAP2
MHC Class Ib Receptor Activity (GO:0032394): CD160, KIR2DL4, KLRC1, KLRC2, KLRC3, KLRC4, LILRB1
Beta-glucosidase Activity (GO:0008422): GBA1, GBA2, GBA3, KL, LCT
MRNA m(6)A Methyltransferase Activity (GO:0001734): HPD, METTL14, METTL16, METTL3, TMT1A
Manganese Ion Transmembrane Transporter Activity (GO:0005384): ATP13A1, ATP2C1, ATP2C2, SLC11A1, SLC11A2, SLC30A10, SLC39A14, TMEM165
Mannosyl-oligosaccharide 1,2-Alpha-Mannosidase Activity (GO:0004571): EDEM1, EDEM2, EDEM3, MAN1A1, MAN1A2, MAN1B1, MAN1C1
Melanocortin Receptor Activity (GO:0004977): MC1R, MC2R, MC3R, MC4R, MC5R, OPRM1
Alpha-N-acetylneuraminate Alpha-2,8-Sialyltransferase Activity (GO:0003828): ST8SIA1, ST8SIA2, ST8SIA3, ST8SIA4, ST8SIA5, ST8SIA6
N,N-dimethylaniline Monooxygenase Activity (GO:0004499): FMO1, FMO2, FMO3, FMO4, FMO5
DNA-methyltransferase Activity (GO:0009008): DNMT1, DNMT3A, DNMT3B, HEMK2, METTL4, MGMT
RRNA (Uridine) Methyltransferase Activity (GO:0016436): FDXACB1, FTSJ3, MRM2, SPOUT1, TRMT2B
Fatty Acid Omega-Hydroxylase Activity (GO:0120250): CYP1A1, CYP4A11, CYP4A22, CYP4F11, CYP4F2, CYP4F3
Metallodipeptidase Activity (GO:0070573): ACE, CNDP1, CNDP2, CPQ, DPEP1, MEP1A
All-trans-retinol Binding (GO:1904768): CYP27C1, CYP2W1, RBP1, RBP2, RBP4
Histone H3K4me/H3K4me2/H3K4me3 Demethylase Activity (GO:0034647): KDM5A, KDM5B, KDM5C, KDM5D, RIOX1
Peroxisome Proliferator Activated Receptor Binding (GO:0042975): ASXL1, ASXL2, ASXL3, HMGA1, MED1, PRMT2, TACC1
Mitochondrial Large Ribosomal Subunit Binding (GO:0140978): GTPBP10, MALSU1, MIEF1, MPV17L2, NDUFAB1
Primary Methylamine Oxidase Activity (GO:0008131): AOC1, AOC2, AOC3, DAO, IL4I1, MAOA, MAOB, VCAM1
Mitogen-activated Protein Kinase Kinase Binding (GO:0031434): ACE, DAB2IP, PIN1, TAOK2, TRIB1, TRIB2, TRIB3
Receptor Signaling Protein Tyrosine Kinase Activator Activity (GO:0030298): ALK, ALKAL1, ALKAL2, CCL5, LTK
Thyroid Hormone Transmembrane Transporter Activity (GO:0015349): SLC16A10, SLC16A2, SLC17A4, SLC7A5, SLC7A8, SLCO1B1, SLCO1C1, SLCO4A1
MutLalpha Complex Binding (GO:0032405): ATR, MSH2, MSH6, MUTYH, PCNA, TREX1, WRN
MutSalpha Complex Binding (GO:0032407): ATR, MCM8, MCM9, MLH1, MUTYH, PMS2, TREX1
Dipeptide Transmembrane Transporter Activity (GO:0071916): MFSD1, SLC15A1, SLC15A2, SLC15A3, SLC15A4
